Organism: Drosophila melanogaster
Source: FlyEnrichr library GO Biological Process 2018
Set type: genes annotated to a Gene Ontology biological process

Genes (19):
ago, Atpalpha, btl, Ccm3, dmt, exp, Fhos, GckIII, kkv, Nsf2, nst, pnt, Ras85D, reb, sima, SPARC, verm, Vhl, wdp

Set: trachea development (GO:0060438)
